Organism: Drosophila melanogaster
Source: FlyEnrichr library GO Molecular Function 2018
Set type: genes annotated to a Gene Ontology molecular function

Genes (21):
- bys (by S6)
- CG11920 (uncharacterized protein)
- CG12325 (uncharacterized protein)
- CG1671 (uncharacterized protein)
- CG3071 (uncharacterized protein)
- CG3735 (uncharacterized protein)
- CG4866 (uncharacterized protein)
- CG7246 (uncharacterized protein)
- CG7728 (uncharacterized protein)
- CG8064 (uncharacterized protein)
- Gar1 (Gar1 ribonucleoprotein)
- l(2)k09022 (lethal (2) k09022)
- l(3)07882 (lethal (3) 07882)
- NHP2 (NHP2)
- Nop10 (Nop10 ribonucleoprotein)
- nop5 (nop5)
- Nop56 (Nop56)
- Nufip (nufip)
- Tsr1 (Tsr1 ribosome assembly factor)
- U3-55K (U3 small nuclear riboprotein factor 55K)
- WDR79 (WD repeat domain 79)

Gene set: snoRNA binding (GO:0030515)
